Set: pre-miRNA processing
Species: Danio rerio
Database: FishEnrichr library Phenotype GeneRIF Predicted zscore
Set type: genes predicted for the term from their co-expression with genes already linked to it

Genes (66):
fgfr1a kif11 ifi30a mid1ip1l nus1 rpl3 pes1 esco2 hmmr flii rpl22l1 ak2 nme2b.1 bace2 heatr1 epcam ncaph naca iars1 axin1 tars1 rad21a pak4 rarab dtl
pard6gb arf1 metap2b pitpnaa ajuba ybx1 panx1a ephb4b ctnna1 fzd2 hells bmb tnpo2a gspt1l aurkb gna13b brca2 rbpja nucleolin ahctf1 myh9a plk1 lnx2b sass6 ncapd2
ctsk prmt6 wls akt2 cnp tpm3 cers2b rab11a prim1 utp4 fam53b top2a cdh1 cdk2 racgap1 pwp2h
